Organism: Gallus gallus
Source: Gene Ontology annotations
Aspect: biological process
Evidence codes: IEA electronic annotation

Genes annotated directly (2):
- SLC29A1 (solute carrier family 29 member 1): involved in, IEA
- SLC29A3 (solute carrier family 29 member 3): involved in, IEA

GO term: uracil transmembrane transport
The process in which uracil is transported across a membrane.
Identifier: GO:1903791
Parent terms: is a uracil transport; is a pyrimidine nucleobase transmembrane transport
